# 9430020K01Rik

Organism: Mus musculus
Source: miEAA, miRTarBase mature

microRNAs (3):
- mmu-miR-190a-5p
- mmu-miR-24-3p
- mmu-miR-340-5p
